# Renal Tubular Necrosis MP:0004154

Organism: Mus musculus
Source: Enrichr library MGI Mammalian Phenotype Level 4 2024
Set type: genes associated with a phenotype
Resource: http://www.informatics.jax.org/

Genes (19):
Tlr4, Stk24, Crim1, Nos3, Sptb, Slc7a9, Rrm2b, Spp1, Hells, Tgfb1, Sall1, Aprt, Mocos, Dnase1, Umod, Spta1, Smad3, Hmox1, Tusc2
